Organism: Homo sapiens
Source: Alliance of Genome Resources disease annotations
Evidence codes: IAGP association of genotype and phenotype; IEA electronic annotation

Associated genes (1):
- PHF8 (PHD finger protein 8): implicated via orthology, IEA based on Phf8 (Mmu) | implicated, IAGP

Disease: syndromic X-linked intellectual disability Siderius type
A syndromic X-linked intellectual disability characterized by mild to moderate intellectual disability, long face and a broad nasal tip with in some cases cleft lip/palate, preaxial polydactyly and cryptorchidism that has material basis in mutation in the PHF8 gene on chromosome Xp11.22.
Identifier: DOID:0060812
Synonyms: MRXSSD; PHF8-related condition; Siderius Hamel syndrome; Siderius X-linked mental retardation syndrome; syndromic X-linked intellectual developmental disorder, Siderius type; syndromic X-linked mental retardation, Siderius type
Parent terms: is a syndromic X-linked intellectual disability; is a X-linked recessive disease; is a syndrome
